Colon_Gouyer08_28genes
Homo sapiens, GeneSigDB

Table 2. Regulated genes (ratio>2  n=28) in K18Y-TATI tumor xenografts versus HT-29 5M21 tumor xenografts at 41 days post inoculation of the cancer cells in SCID mice  and their corresponding GenBank accession numbers  Downregulated genes: CSPG4 (also called NG2 or MCSP) encodes a proteoglycan expressed by several tumor types and promotes cancer progression through FAK and ERK signaling pathways (Yang et al.  2004; Makagiansar et al.  2007); BMP7 is a member of the TGF-superfamily involved in colon cancer cell invasion (Grijelmo et al.  2007). CHRD is a BMP antagonist highly expressed in the basal crypt stromal cells versus the apical surface of the human colon mucosa (Van der Zee et al.  2006; Kosinski et al.  2007). Our data demonstrate that human colon cancer cells HT29 5M21 cells also express the CHRD gene  in a regulated manner; IGFBP2 is upregulated in human solid tumors and was recently shown to promote cancer progression (Dunlap et al.  2007); HPN is a recently identified transmembrane serine protease stimulating the invasive potential of prostate cancer cells (Klezovitch et al.  2006; Xuan et al.  2006). The upregulated gene CCL2/MCP-1 encodes a chemokine secreted by cancer cells. CCL2 display chemotactic activities for the infiltration of the tumor stroma by monocytes  neutrophils and mesenchymal stem cells. Conflicting reports and multiple roles of CCl2 in cancer progression are therefore reported  involving the promotion of tumor growth  angiogenesis and metastasis  or instead  metastasis inhibition. Of note  patients with pancreatic cancer and high circulating levels of CCL2 have significantly higher survival rate than those with low CCL2 serum levels. Thus  the biological significance of CCL2 in cancer progression appears particularly complex and may vary according to the tumor types and progression since this chemokine may impair cancer cell cycle progression and survival  via the inducible NO synthase and NO-mediated G1-arrest (Monti et al.  2003; Hu et al.  2007; Loberg et al.  2007).

Tissue: Colon
Study organism: Human
Platform: Agilent_HumanGenome
Source paper: PMID 18317448, Table21

Genes (23):
ANPEP BMP7 CCL2 CSPG4 CXCL8 FABP5 ID2 IGF2 IGFBP2 LCN2 LOXL4 MAPK12 MCAM PLD1 PRKCA PTP4A3 RBBP8NL S100A4 SNCG TAGLN TFF3 TIMP4 ZBTB16
